axon target recognition
Rattus norvegicus, Gene Ontology annotations

The process in which an axon recognizes and binds to a set of cells with which it may form stable connections.

Identifier: GO:0007412
Parent terms: is a cell communication; part of axonogenesis
Aspect: biological process
Evidence codes: ISO sequence orthology

Genes annotated directly (4):
- Foxb1 (forkhead box B1): involved in, ISO
- Uchl1 (ubiquitin C-terminal hydrolase L1): acts upstream of or within, ISO
- Bdnf (brain-derived neurotrophic factor): acts upstream of or within, ISO
- Stxbp1 (syntaxin binding protein 1): acts upstream of or within, ISO
